# X-linked sideroblastic anemia with ataxia

Organism: Homo sapiens
Source: DISEASES (Jensen lab), knowledge channel; confidence from 1 to 5

A sideroblastic anemia that is characterized by decreased production of hemoglobin and ataxia and has material basis in the mutation in the ABCB7 gene.

Genes annotated directly (1):
- ABCB7 (ATP binding cassette subfamily B member 7): confidence 5, MedlinePlus

Identifier: DOID:0050554
Synonyms: ABCB7-RELATED CONDITION; Anemia, sideroblastic, spinocerebellar ataxia; ASAT; Pagon Bird Detter syndrome; SCAX6; sex-linked hypochromic sideroblastic anemia
Parent terms: is a X-linked recessive disease; is a sideroblastic anemia; is a Spinocerebellar Ataxias
